microRNA set: LAMA5
Species: Homo sapiens
Database: miEAA, NPInter mature

microRNAs (4):
- hsa-miR-377-3p
- hsa-miR-181b-3p
- hsa-miR-543
- hsa-miR-1298-5p
